Organism: Homo sapiens
Source: Harmonizome dataset DisGeNET Gene-Disease Associations
Set type: disease
Association: gene-disease associations curated from genetic association studies
Measurement: genetic association by data aggregation from genome-wide association and other genetic association studies

Genes (96):
NTHL1, IGF1, ESR2, AKT1, AKR1A1, POLE, FBLN1, MUC5AC, KEAP1, CHEK2, IGF1R, HFE, BRAF, ALOX5, MTHFR, PTGS2, SDHD, TRIM21, BBC3, ATM, TLR4, CXCL8, RUNX3, MUTYH, FAP,
MLH1, ALDH2, MSH2, EPHX1, DCLK1, HPGDS, TYMP, TP53, MUC6, KRAS, SEC23B, AHR, FBXO11, CALR, CYP1A2, GH1, DNMT1, NAT2, NTS, PAK1, PTGIS, PMS2, GSTM1, CYP1A1, RNF43,
SETD7, ENG, APC, DICER1, BCL2, MSH3, SGSM3, PPARG, EIF4E, STK31, SCO2, BMPR1A, AXIN2, KLLN, XRCC1, SLC10A2, IL10, GSTP1, TLR9, GSTM2, TRPM7, HGF, MSH6, CRP, TERT,
POSTN, GSTA1, SFRP2, GSTT1, PTGS1, TNF, NAT1, PTEN, ADH1C, BMP4, SDHB, GREM1, IGFBP3, SDHC, IL13, ACSS1, SLC7A2, PROM1, PIK3CA, POLD1, MT-CO1

Set: Polyp Of Large Intestine
Link: https://www.disgenet.org/browser/0/1/0/C0949059
